# ANHX (anomalous homeobox)

Organism: Homo sapiens
Source: ChEA3 tissue library, other lower GI
Content: genes co-expressed with the factor in samples of this tissue

Co-expressed genes (300):
AC131056.6 RP11-22B23.2 RP11-344N17.15 ESX1 AC073465.1 CELSR1 DDX11 HMGN2P23 COL7A1 IGLVIVOR22-1 PABPC1L TMEM132C IQCF6 ABCC5 ALOX15P2 LRP4 RP11-775L16.1 PAQR4 AC134915.1 ADCYAP1R1 RP11-109E12.4 H2AZP5 RP11-143E21.1 FAM90A20 CTD-2089O24.2
SEC14L1 STK36 VN1R7P CTSLP6 KAT2A GU182351.6 CNN2P3 KB-1269D1.8 NUP210 ADGRG2 OR7E154P RGL2 ALPL ARHGAP33 SUGP2 ZNRF4 GOLGA2P7 WDR77 EVL TIMELESS KB-226F1.5 ARAFP1 PTGER4P3 PKD1L2 AC005794.1
RP11-57A19.6 OR13J1 KHDC3L CNN2P11 RP11-218D6.3 SRRM2 SLC25A1P3 ILF3 RP11-359P18.5 RP11-272J7.6 TTLL3 PLCG1 ACCS AP000867.14 PRDX2P4 MNMIP1 SUFU FAM90A15 AC109815.2 KB-1073A2.1 HSF4 LUC7L CLK2 PASK CACNA1G
ODF2 RBM22P3 INTS3 ENTREP1 CIRBP MCM3 SYT2 SMR3A RP11-666O2.4 GOLGA8B ZNF512B SGSM2 FAM90A21P PHC1 ATG16L2 KCNK13 SHISA6 RP11-66N11.6 CS TSC2 CYP4F34P TLE1 SAFB2 SYNGAP1 MATCAP1
SRRT PTK7 AC092384.1 EMILIN3 RP11-216M21.4 AC079781.5 SDCBP2P1 RP11-520P18.1 TBCD RP5-882O7.1 IGFN1 TAF15 ZNF589 FAM156A GOLGA2P10 GDF7 BRD8 MCM7 HERPUD1 RP11-359P18.6 KCNC3 GREB1 TUBGCP6 PIAS3 CXCR4
SERPINA5 RP11-63E5.1 CDK5RAP3 FBXO21 CFL1P8 AQP7P5 TMEM101 SLC35E2B COG4 CCNL2 HNRNPH3P1 RP5-996D20.3 ABC13-48559800H2.2 RP11-166B2.9 RP11-680G24.7 RP11-958N24.4 RP5-866L20.2 SNX18P14 HOXA11 RHOXF1P2 PCTP TMSB4X BTG3 RP11-299H22.4 SMPD4
DDX39B PTCH1 HEXIM1 RP5-905H7.10 RP11-536C10.13 SLC7A1 RP11-340I6.4 HMGN2 GOLGA8A HLA-DRB9 DUX4L46 UBTFL10 ANKRD35 RP11-356M17.1 CEP250 NISCH LY6G6F SOX13 RP11-312J18.7 DIS3L2P1 GUSB WDR6 OR11G1P TMEM183AP1 TRAV7
RP11-666O2.1 OR4F8P NXF1 VN1R38P SIN3B FUS GLI1 FEN1 SNX18P27 SMYD2 INPPL1 MRGPRG KIFC1 STX18 DPH7 PLEKHG4B CTC-258N23.3 CYB5AP4 IGLL4P RP11-38O23.7 RP11-762N20.1 SRIP1 SERPINB8P1 RP11-263I1.1 RP11-1113L8.2
OLFM1 NUP188 NSUN5P1 RP11-580J4.1 RP11-366M4.18 HDAC6 NCAPD2 PLOD1 RP11-451H23.2 GORASP1 AP000859.4 MTND4LP2 RP11-336N8.1 RPL3 RP11-383B24.3 RP11-757O6.4 ATP6V0CP2 RP11-126O22.7 SUMO2P13 RP11-816B4.1 LEF1 OR7E1P RPL12P34 YY1P2 KB-1183D5.16
AC007568.1 ZNF76 MCCC1 C9orf152 IQCF4P CHTF18 PREP TRIM51DP RP11-735A19.3 LMNB2 TSPYL2 GYS1 RP11-46I8.4 HLA-S NASP RARRES2P9 CCDC57 NANOGP3 FGFR3P1 RPL30P15 NFATC4 LSS SNRNP70 ACIN1 RP11-599B13.9
PLA2G6 FOXM1 TBC1D16 RP11-339F13.2 RCN1 CDCA7 UBA1 OR1M1 RP11-410C4.1 FAM90A3 GLUD1P9 XRCC3 RP11-485B17.10 RPL23AP76 FRG2FP APOBEC3AP1 TCF19 JMJD7-PLA2G4B RP11-712C19.1 PRXL2A CD81 SALL1P1 WDR90 HERC2P11 OBSL1
NDUFA5P6 UBE2CP2 NELFCD AK4P2 RP11-136I13.2 CH507-210P18.3 RP11-568A7.1 RP11-457P14.6 ABCD1P3 RANBP10 AC090154.1 ZNF516 RP11-690C23.5 RPSAP62 ACSM3 LIG1 PODXL2 SULF2 ELAPOR1 ZNF692 PRC1 PGAP6 RP11-107C10.1 CSNK1E LDHB
